MGI Mammalian Phenotype 2017
Organism: Mus musculus
Source: Enrichr
Each entry lists genes associated with a phenotype.

MP:0004282 retrognathia: Col2a1, Tgfb2, Tcof1
MP:0004283 absent corneal endothelium: Tgfb2, Foxe3, Adam17
MP:0004284 abnormal Descemet membrane: Cpap, Col8a1, Slc4a11, Col8a2
MP:0004287 abnormal spiral limbus morphology: Gabrb2, Naglu, Slc26a4
MP:0004289 abnormal bony labyrinth: Tub, Lmx1a, Lama2, Tbx10, Pax3, Igf1r, Pou3f4
MP:0004297 abnormal proprioceptive neuron morphology: Ngfr, Ntrk3, Gbx1, Egr3, Ntrk1, Ndn, Bax, Olig2
MP:0004298 vestibular ganglion degeneration: Kcnj10, Myo6, Pou4f3
MP:0004300 abnormal organ of Corti supporting cell morphology: Tmc1, Celsr1, Lama2, Fbxo2, Pcdh15, Spry2
MP:0004301 absent organ of Corti supporting cells: Kcnq1, Fgfr1, Atp2b2, Pou4f3
MP:0004302 abnormal Deiters cell morphology: Tmc1, Psap, Fgfr3, Pou4f3
MP:0004312 absent pillar cells: Atp2b2, Fgfr3, Pou4f3
MP:0004314 absent inner ear vestibule: Tbx1, Eya1, Six1, Foxi1
MP:0004315 absent vestibular saccule: Eya1, Shh, Lmx1a, Gbx2, Gata3, Pax2
MP:0004317 small vestibular saccule: Tbx10, Six1, Fgf10
MP:0004318 absent incus: Emx2, Foxc2, Foxi3, Six1, Ece1
MP:0004325 absent vestibular hair cells: Sox2, Kcnq1, Lama2, Tmprss3, Atp2b2, Pou4f3
MP:0004328 decreased vestibular hair cell number: Srrm4, Ap1g1, Eya1, Myo6, Slc26a4, Hmx3, Pou4f3, Hmx2
MP:0004329 vestibular saccular degeneration: Cdh23, Slc12a2, S1pr2, Atp2b2, Hmx2
MP:0004330 abnormal vestibular saccular macula morphology: Atf2, Dlx5, Gbx2, Otog, Atg4b, Pax2
MP:0004334 utricular macular degeneration: Srrm4, Kcnj10, Kcnq1, Myo6, Slc26a4, KCNE1B
MP:0004338 small clavicle: Ifitm5, Tbx15, Phex, Fig4, Runx2
MP:0004340 short scapula: Zeb1, Hapln1, Bpnt2, Ihh, Nabp2, Pds5b
MP:0004342 scapular bone foramen: Tbx15, Bmper, Ptch1, Vps25
MP:0004343 small scapula: Postn, Tbx15, Lmx1b, Tent5a, Bmper, Chst11, Cacna1s, Sox9
MP:0004347 abnormal scapular spine morphology: Tbx15, Nabp2, Pax1
MP:0004348 long femur: Socs2, Ccn3, Slc5a1, Sost, Esr2, Fgfr3
MP:0004354 absent deltoid tuberosity: Tgfb2, Scx, Bmper, Nabp2, Sox9, Tgfbr3, Runx2, Amer1
MP:0004360 absent ulna: Bmp5, Lmx1b, Fgf10, Reck, Tbx3, TP63
MP:0004364 thin stria vascularis: Ednrb, Kcnq1, Marveld2, S1pr2, Mitf, Slc26a4, Sod1
MP:0004366 abnormal strial marginal cell morphology: Scarb2, Col4a3, Lrp2, Kit, S1pr2, Slc26a4
MP:0004367 abnormal strial intermediate cell morphology: Pou1f1, Tyrp1, Fas, Ndp, Slc26a4
MP:0004368 abnormal stria vascularis vasculature morphology: Scarb2, Fzd4, Col4a3, Fas, Gjb6, S1pr2, Ndp, Tspan12
MP:0004369 absent utricle: Shh, Lmx1a, Gata3, Pax2
MP:0004372 bowed fibula: Phospho1, Shh, Zbtb16, Fstl1, Il6st, Fgfr3, Gli3
MP:0004373 bowed humerus: Smpd3, Phospho1, Hspg2, Cpap, Il6st
MP:0004376 absent frontal bone: Ski, Tcof1, Wdr19, Gtf2ird1
MP:0004377 small frontal bone: Nxn, Scube1, Tgfb2, Gja1, Bmp1, Rps6ka3, Fgfr2, Tfap2a
MP:0004380 short frontal bone: Bmp4, THUMPD3-AS1, Rps6ka3, Alkbh1, Tmco1, Fgfr3, Phex
MP:0004381 abnormal hair follicle melanocyte morphology: Eda, Mlana, Myo5a, Adamts20, Mitf, Lyst
MP:0004382 abnormal hair follicle melanogenesis: Mc1r, a, Tyr
